Relations of Homo sapiens NUCKS1 in MSigDB transcription factor motif sets, through Pathway Commons

NUCKS1 has its expression controlled by CUX1; ZIC3.